Dopamine receptors (DOPR)
Drosophila melanogaster, FlyBase gene groups

Identifier: FBgg0000171
Parent terms: subgroup of Amine receptors (AMR)

Members (4):
DopEcR, Dop1R1, Dop2R, Dop1R2
